Disease: orotic aciduria
Species: Saccharomyces cerevisiae S288C
Database: Alliance of Genome Resources disease annotations
Description: A pyrimidine metabolic disorder that is characterized by an excessive secretion of orotic acid in urine.
Identifier: DOID:0050833
Synonyms: hereditary orotic aciduria; hereditary orotic aciduria, type 1; OPRT AND ODC DEFICIENCY; Orotate phosphoribosyltransferase and omp decarboxylase deficiency; OROTATE PHOSPHORIBOSYLTRANSFERASE AND OROTIDYLIC DECARBOXYLASE DEFICIENCY; Oroticaciduria 1
Parent terms: is a pyrimidine metabolic disorder; is a purine-pyrimidine metabolic disorder
Evidence codes: IEA electronic annotation

Associated genes (2):
- URA2 (bifunctional carbamoylphosphate synthetase/aspartate transcarbamylase): implicated via orthology, IEA based on pyr-1 (Cel)
- URA3 (orotidine-5'-phosphate decarboxylase): implicated via orthology, IEA based on UMPS (Hsa), umps-1 (Cel)
